Organism: Homo sapiens
Source: miEAA, miRPathDB GO Biological process mature

microRNAs (3):
hsa-miR-125b-5p, hsa-miR-9-5p, hsa-miR-935

microRNA set: endosome to lysosome transport via multivesicular body sorting pathway
